Disease: Neonatal Hemochromatosis
Species: Homo sapiens
Database: Rat Genome Database disease ontology annotations
Identifier: DOID:9002865
Synonyms: congenital alloimmune hepatitis; idiopathic neonatal hemochromatosis; NH; NHC
Parent terms: is a hemochromatosis
Evidence codes: IAGP association of genotype and phenotype

Genes annotated directly (4):
- STAT1 (signal transducer and activator of transcription 1): IAGP from ClinVar PMID:28492532
- BMP6 (bone morphogenetic protein 6): IAGP from ClinVar PMID:25741868
- SCN2A (sodium voltage-gated channel alpha subunit 2): IAGP from ClinVar PMID:28492532
- SMC1A (structural maintenance of chromosomes 1A): IAGP from ClinVar PMID:25741868
